microRNA set: cytoskeleton-dependent intracellular transport
Species: Homo sapiens
Database: miEAA, miRPathDB GO Biological process mature

microRNAs (12):
hsa-miR-16-5p hsa-miR-195-5p hsa-miR-26a-5p hsa-miR-27a-3p hsa-miR-15a-5p hsa-miR-9-5p hsa-miR-15b-5p hsa-miR-92a-3p hsa-miR-324-5p hsa-miR-19b-3p hsa-miR-615-3p hsa-miR-103a-3p
